SAA1 (Homo sapiens): relations recorded in curated interaction databases

SAA1 interacts with ARGLU1 (BioGRID) [PMID 33961781]; CACTIN (BioGRID) [PMID 33961781]; CDK12 (BioGRID) [PMID 33961781]; COL4A2 (HPRD) [PMID 8995276]; COL4A3 (HPRD) [PMID 8995276]; COL4A4 (HPRD) [PMID 8995276]; CSNK1G3 (BioGRID) [PMID 33961781]; CWC25 (BioGRID) [PMID 33961781]; DIDO1 (BioGRID) [PMID 33961781]; EMC3 (BioGRID) [PMID 33961781]; EMC4 (BioGRID) [PMID 33961781]; EMC7 (BioGRID) [PMID 33961781]; EMC8 (BioGRID) [PMID 33961781]; FOXO1 (BioGRID) [PMID 36964488]; FPR1 (HPRD) [PMID 10753626]; GLP1R (BioGRID) [PMID 28597972]; HNF4A (BIND) [PMID 14988562]; LAMA1 (HPRD) [PMID 8995276]; LRCH3 (BioGRID) [PMID 33961781]; LRFN1 (BioGRID) [PMID 33961781]; MPRIP (BioGRID) [PMID 33961781]; NUDT12 (BioGRID) [PMID 33961781]; PDIA5 (BioGRID) [PMID 33961781]; PHF3 (BioGRID) [PMID 33961781]; PLEKHG3 (BioGRID) [PMID 33961781].
SAA1 interacts with PPHLN1 (BioGRID) [PMID 33961781]; PPP1R9A (BioGRID) [PMID 33961781]; PRPF38A (BioGRID) [PMID 33961781]; PRRC2A (BioGRID) [PMID 33961781]; RAI14 (BioGRID) [PMID 33961781]; RBMXL1 (BioGRID) [PMID 33961781]; RP9 (BioGRID) [PMID 33961781]; RRP36 (BioGRID) [PMID 33961781]; RSRC1 (BioGRID) [PMID 33961781]; SAA2 (BioGRID) [PMID 33961781]; SAFB (BioGRID) [PMID 33961781]; SAFB2 (BioGRID) [PMID 33961781]; SELENOS (BioGRID/HPRD) [PMID 12031974]; SLTM (BioGRID) [PMID 33961781]; SNIP1 (BioGRID) [PMID 33961781]; UBTF (BioGRID) [PMID 33961781]; USP36 (BioGRID) [PMID 33961781]; UTP11 (BioGRID) [PMID 33961781]; VKORC1 (BioGRID) [PMID 21103663]; WDR33 (BioGRID) [PMID 33961781]; YLPM1 (BioGRID) [PMID 33961781]; ZC3H13 (BioGRID) [PMID 33961781]; ZC3H4 (BioGRID) [PMID 33961781].